Disease: antidepressant type abuse
Species: Rattus norvegicus
Database: Rat Genome Database disease ontology annotations
Description: A substance abuse that involves the recurring use of antidepressant drugs despite negative consequences.
Identifier: DOID:11718
Synonyms: antidepressant use disorder
Parent terms: is a substance abuse
Evidence codes: ISO sequence orthology

Genes annotated directly (5):
- Bmal1 (basic helix-loop-helix ARNT like 1): ISO PMID:15994025
- Clock (clock circadian regulator): ISO PMID:15994025
- Cry1 (cryptochrome circadian regulator 1): ISO
- Per1 (period circadian regulator 1): ISO PMID:15994025
- Per2 (period circadian regulator 2): ISO PMID:15994025
